# kinetochore binding

Organism: Rattus norvegicus
Source: Gene Ontology annotations
Aspect: molecular function
Evidence codes: IBA biological aspect of ancestor; IEA electronic annotation; ISO sequence orthology; ISS sequence or structural similarity

Binding to a kinetochore, a proteinaceous structure on a condensed chromosome, beside the centromere, to which the spindle fibers are attached.

Genes annotated directly (6):
- Ttk (Ttk protein kinase): enables, ISO
- Spdl1 (spindle apparatus coiled-coil protein 1): enables, ISS; IBA; IEA; ISO
- Mad1l1 (mitotic arrest deficient 1 like 1): enables, IEA; ISO
- Cenpe (centromere protein E): enables, IEA; ISO
- Cenph (centromere protein H): enables, IBA; IEA; ISO
- Clasp1 (cytoplasmic linker associated protein 1): enables, ISO

Identifier: GO:0043515
Parent terms: is a binding
